primary cell wall
Arabidopsis thaliana, Gene Ontology annotations

A plant cell wall that is still able to expand, permitting cell growth. Primary cell walls contain more pectin than secondary walls and no lignin is present.

Identifier: GO:0009530
Parent terms: is a plant-type cell wall
Aspect: cellular component
Evidence codes: IEA electronic annotation

Genes annotated directly: located in, IEA (4):
- EPR1
- EXT3 (extensin 3)
- EXT4 (extensin 4)
- HRGP1 (hydroxyproline-rich glycoprotein)
